EMD-386088
Homo sapiens, Probes & Drugs

Targets (9):
- HTR6 (5-hydroxytryptamine receptor 6): agonist; biochemical pActivity 8.13; cellular pActivity 8.13
- HTR1B (5-hydroxytryptamine receptor 1B): biochemical pActivity 6.96
- HTR3A (5-hydroxytryptamine receptor 3A): cellular pActivity 7.47
- HTR7 (5-hydroxytryptamine receptor 7): biochemical pActivity 5.52
- HTR2A (5-hydroxytryptamine receptor 2A): biochemical pActivity 6.62
- HTR1A (5-hydroxytryptamine receptor 1A): biochemical pActivity 6.18
- MAPT (microtubule associated protein tau): biochemical pActivity 5.1
- HTR4 (5-hydroxytryptamine receptor 4): biochemical pActivity 6.21
- HTR2C (5-hydroxytryptamine receptor 2C): biochemical pActivity 6.35
